# Myocd (myocardin)

Organism: Mus musculus
Source: TFLink, small-scale evidence

Targets (4):
- Acta2 (actin alpha 2, smooth muscle, aorta): inferred by curator [TRRUST]; PMID 29087512, 19797053
- Mylk (myosin, light polypeptide kinase): inferred by curator [TRRUST]; PMID 15550397, 29087512
- Tgfb1i1 (transforming growth factor beta 1 induced transcript 1): inferred by curator [TRRUST]; PMID 29087512, 21984848
- Tagln (transgelin): inferred by curator [TRRUST]; PMID 22398275, 16224064, 29087512
